Transcription factor: Wdr43 (WD repeat domain 43)
Organism: Mus musculus
Source: TFLink, small- and large-scale evidence (part 2 of 2)

Targets, continued:
Mro Mrpl1 Mrpl12 Mrpl15 Mrpl16 Mrpl17 Mrpl18 Mrpl2 Mrpl20 Mrpl21 Mrpl22 Mrpl24 Mrpl27 Mrpl28 Mrpl3 Mrpl30 Mrpl33 Mrpl34 Mrpl36 Mrpl37 Mrpl39 Mrpl42 Mrpl43 Mrpl44 Mrpl45
Mrpl46 Mrpl48 Mrpl50 Mrpl52 Mrpl54 Mrpl55 Mrpl58 Mrpl9 Mrps10 Mrps11 Mrps12 Mrps15 Mrps16 Mrps17 Mrps18a Mrps18c Mrps2 Mrps21 Mrps23 Mrps24 Mrps26 Mrps27 Mrps30 Mrps31 Mrps33
Mrps35 Mrps5 Mrps6 Mrrf Mrto4 Msantd2 Msantd3 Msc Msh2 Msh3 Msh4 Msh5 Msi1 Msl2 Msl3l2 Msmo1 Msrb2 Msto1 Mt-Cyb Mtarc2 Mtch1 Mtch2 Mtcl3 Mtcp1 Mtdh
Mterf1b Mterf2 Mterf3 Mterf4 Mtf1 Mtf2 Mtfmt Mtfr1 Mtfr1l Mtg1 Mthfd1l Mthfd2l Mthfr Mthfsd Mtif2 Mtln Mtmr14 Mtmr2 Mtmr3 Mtmr4 Mtmr6 Mtmr7 Mtmr9 Mtnd1 Mtnd2
Mtnd5 Mtnd6 Mtnr1a Mto1 Mtpap Mtpn Mtr Mtres1 Mtrex Mtrf1 Mtss1 Mtss2 Mttp Mturn Mtus1 Mtus2 Mtx1 Mtx2 Mul1 Mus81 Mutyh Mvk Mvp Mxd3 Mxi1
Mxra7 Mybbp1a Myc Mycbp Mycbp2 Mycl Mydgf Myef2 Myh10 Myh11 Myl12b Myl6 Myl9 Mymx Myo15b Myo18a Myo19 Myo1d Myo1h Myo7a Myo9a Myorg Myrf Myzap Mzt2
N4bp2l1 N4bp2l2 N4bp3 Naa12 Naa15 Naa16 Naa20 Naa25 Naa30 Naa35 Naa38 Naa60 Naaa Nabp2 Nacc2 Nadk Nadk2 Nae1 Naga Nagpa Nanos1 Nanp Napa Napepld Napg
Naprt Narf Nars1 Nat10 Nat9 Natd1 Nav2 Naxd Nbas Nbeal1 Nbeal2 Nbr1 Ncam1 Ncam2 Ncapg Ncapg2 Ncbp1 Ncbp2 Ncbp2as2 Ncbp3 Ncdn Nceh1 Ncf1 Nckap1 Nckipsd
Ncln Ncmap Ncoa2 Ncoa4 Ncoa7 Ncs1 Ndc80 Nde1 Ndfip1 Ndfip2 Ndnf Ndor1 Ndrg3 Ndufa10 Ndufa11 Ndufa12 Ndufa13 Ndufa2 Ndufa5 Ndufa6 Ndufa9 Ndufab1 Ndufaf1 Ndufaf2 Ndufaf4
Ndufaf7 Ndufaf8 Ndufb2 Ndufb5 Ndufb6 Ndufb8 Ndufb9 Ndufc1 Ndufc2 Ndufs1 Ndufs3 Ndufs4 Ndufs6 Ndufs7 Ndufv1 Necab2 Necab3 Necap1 Necap2 Nectin1 Nectin2 Nectin3 Nedd4l Nefm Neil1
Neil2 Neil3 Nek4 Nek6 Nek9 Nelfb Nelfe Nell2 Nemf Nemp2 Net1 Neurl1a Neurl3 Neurl4 Neurod4 Nexn Nf2 Nfasc Nfat5 Nfatc2 Nfatc2ip Nfe2l1 Nfe2l2 Nfia Nfkbib
Nfkbid Nfkbil1 Nfkbiz Nfs1 Nfx1 Nfxl1 Nfya Nfyb Ngef Ngly1 Nhej1 Nherf2 Nhlrc3 Nhs Nif3l1 Ninl Nip7 Nipal2 Nipal3 Nipsnap1 Nipsnap2 Nipsnap3b Nisch Nkain1 Nkain2
Nkain4 Nkapd1 Nkapl Nkd1 Nkd2 Nkiras1 Nkiras2 Nle1 Nln Nlrx1 Nmbr Nmd3 Nme1 Nme4 Nme5 Nmnat1 Nmrk1 Nmt1 Nmu Nnt Noa1 Noazfp Nob1 Noc2l Noc3l
Noc4l Nod2 Nol10 Nol11 Nol12 Nol3 Nol4 Nol4l Nol6 Nol7 Nol9 Nolc1 Nomo1 Nop10 Nop14 Nop2 Nop53 Nop56 Nop58 Nop9 Nos1ap Nosip Notum Nova1 Noxo1
Npas1 Npat Npc1 Npc2 Npdc1 Npepl1 Npff Nphp3 Nphp4 Npl Nploc4 Npm3 Nppc Npr2 Nprl2 Nptxr Npy Npy1r Nqo2 Nr1d1 Nr1h2 Nr1h3 Nr2c1 Nr3c2 Nr4a1
Nr4a2 Nr6a1 Nradd Nrbf2 Nrep Nrf1 Nrg2 Nrg4 Nrgn Nrn1l Nrros Nrxn1 Nrxn2 Nrxn3 Nsa2 Nsd3 Nsf Nsfl1c Nsl1 Nsmce1 Nsmce2 Nsrp1 Nsun2 Nsun3 Nsun4
Nsun6 Nt5c2 Nt5c3 Nt5dc1 Nt5dc3 Nt5e Nt5m Ntaq1 Ntf5 Ntm Ntmt1 Ntn3 Ntpcr Ntrk1 Nuak2 Nubp1 Nubp2 Nubpl Nucb2 Nucleolin Nudc Nudt1 Nudt13 Nudt14 Nudt17
Nudt18 Nudt19 Nudt2 Nudt4 Nudt5 Nudt6 Nudt7 Nudt8 Nudt9 Nuf2 Nufip1 Numbl Nup133 Nup153 Nup188 Nup210 Nup214 Nup35 Nup42 Nup43 Nup62cl Nup88 Nup93 Nus1 Nusap1
Nvl Nxpe3 Nxph1 Nxph3 Nxt1 Nyap2 Oard1 Oat Oaz1 Oaz2 Obi1 Obsl1 Ocel1 Ociad1 Odad3 Odad4 Odc1 Odf2 Ofd1 Oga Ogdhl Ogfod1 Ogfod3 Ogfrl1 Ogg1
Ogt Ola1 Olfm1 Olfm3 Olfml3 Olig2 Oma1 Omg Opa1 Opa3 Opn1sw Opn3 Oprm1 Optn Or2i1 Or52n4 Orc1 Orc2 Orc3 Orc5 Orc6 Ormdl2 Ormdl3 Osbp2 Osbpl10
Osbpl1a Osbpl2 Osbpl8 Osbpl9 Oscp1 Oser1 Osgep Osgepl1 Osgin2 Ost4 Ostm1 Otos Otub1 Otud3 Otud4 Otud6b Otud7a Otud7b Otulin Otulinl Ovca2 Oxa1l Oxct1 Oxld1 Oxnad1
Oxr1 Oxsm P2rx2 P2rx5 P2rx6 P2ry1 P2ry2 P3h1 P4ha2 P4hb Pa2g4 Pabpc4 Pabpc6 Pacc1 Pacrgl Pacs1 Pacs2 Pacsin2 Pacsin3 Paf1 Pafah1b1 Pafah2 Paip1 Paip2b Pak1
Pak1ip1 Pak4 Pak6 Pakap Palb2 Pald1 Palld Palm Pam Pam16 Pan2 Pank1 Pank4 Panx1 Panx2 Paox Papola Papolb Papolg Papss1 Paqr3 Paqr6 Paqr8 Paqr9 Pard3
Pard6b Pard6g Park7 Parl Parm1 Parn Parp11 Parp2 Parp3 Pars2 Pask Pate2 Patl1 Patz1 Pax5 Paxbp1 Paxip1 Pbk Pbld1 Pbld2 Pbx2 Pbx3 Pbx4 Pcbd2 Pcbp1
Pccb Pcdh1 Pcdh9 Pcdha1 Pcdha6 Pcdhb2 Pcdhb3 Pcdhb4 Pcdhb8 Pcdhga12 Pcdhga7 Pcdhga9 Pcdhgb4 Pced1b Pcgf3 Pcgf5 Pcid2 Pcif1 Pclo Pcm1 Pcmt1 Pcmtd1 Pcna Pcnp Pcnx2
Pcnx3 Pcnx4 Pcp4 Pcp4l1 Pcsk5 Pcsk7 Pctp Pcyt1a Pdcd10 Pdcd11 Pdcd2 Pdcd2l Pdcd6 Pdcd6ip Pdcd7 Pde10a Pde12 Pde4a Pde4d Pde4dip Pde7a Pde8a Pde9a Pdgfc Pdgfd
Pdgfra Pdha1 Pdhb Pdhx Pdia4 Pdia5 Pdk2 Pdk3 Pdk4 Pdlim2 Pdlim3 Pdlim5 Pdp1 Pdp2 Pdpk1 Pdpr Pdrg1 Pds5a Pds5b Pdss2 Pdxk Pdzd11 Pdzd7 Pdzd8 Pdzd9
Pdzrn3 Pdzrn4 Peak1 Pear1 Pecr Peds1 Pef1 Peli1 Pemt Pepd Per1 Per2 Perp Pet100 Pet117 Pex1 Pex10 Pex11b Pex11g Pex12 Pex13 Pex14 Pex16 Pex26 Pex3
Pex6 Pex7 Pfdn2 Pfdn4 Pfdn5 Pfkfb2 Pfkfb3 Pfkm Pfn2 Pfn4 Pgap1 Pgap2 Pgap3 Pgbd5 Pgd Pgf Pgghg Pggt1b Pgk1 Pgls Pglyrp1 Pgm3 Pgp Pgpep1 Pgrmc2
Pgs1 Phc2 Pheta1 Pheta2 Phf1 Phf10 Phf12 Phf13 Phf14 Phf2 Phf20l1 Phf21a Phf5a Phf7 Phgdh Phip Phka2 Phkb Phkg1 Phlda1 Phlda3 Phldb1 Phlpp2 Phospho1 Phospho2
Phrf1 Phtf1 Phtf2 Phyhd1 Phyhipl Pi4k2b Pi4ka Pi4kb Pias1 Pias2 Pias3 Pias4 Pibf1 Picalm Pick1 Pid1 Pidd1 Pierce2 Piezo1 Piezo2 Pigc Pigk Pigm Pigo Pigp
Pigt Pigu Pigw Pigx Pigyl Pigz Pih1d1 Pih1d2 Pik3c2b Pik3c3 Pik3ca Pik3cb Pik3cd Pik3r2 Pik3r3 Pik3r5 Pikfyve Pimreg Pin1 Pin4 Pink1 Pinx1 Pip4k2a Pip4k2c Pip4p1
Pip4p2 Pip5k1a Pip5k1b Pip5k1c Pir Pitpna Pitpnm2 Pitrm1 Pitx3 Piwil2 Pja2 Pjvk Pkd2 Pkia Pkig Pkm Pkn2 Pkn3 Pknox1 Pknox2 Pkp4 Pla2g12a Pla2g15 Pla2g1b Pla2g2c
Plaa Plaat1 Plagl1 Plbd2 Plcb3 Plcb4 Plcd4 Plce1 Plcg1 Plch1 Plch2 Plcl1 Plcxd1 Pld2 Pld3 Pld5 Plec Plek2 Plekha1 Plekha7 Plekhb1 Plekhd1 Plekhf1 Plekhg1 Plekhg2
Plekhg3 Plekhg4 Plekhg5 Plekhm2 Plekhm3 Plekho1 Plin5 Plk3 Plk5 Plod2 Plod3 Plpbp Plpp1 Plpp5 Plscr1 Plscr3 Plxdc2 Plxnb1 Plxnc1 Pm20d2 Pmm1 Pmpca Pmpcb Pms2 Pmvk
Pnkd Pnkp Pnldc1 Pnma1 Pnma8b Pnn Pno1 Pnpla8 Pnpo Pnpt1 Pnrc2 Poc5 Podn Pofut4 Pogk Poglut1 Poglut2 Pold1 Pold2 Pold3 Poldip2 Poldip3 Pole Pole3 Polg
Polg2 Polh Poli Poll Polm Poln Polq Polr1b Polr1c Polr1h Polr1has Polr2b Polr2c Polr2d Polr2e Polr2f Polr2i Polr2j Polr2k Polr2m Polr3a Polr3g Polr3gl Polr3h Polrmt
Pomgnt1 Pomgnt2 Pomt1 Pomt2 Pon2 Pon3 Pop1 Pop7 Por Pot1a Pou2af3 Pou2f2 Pou6f1 Ppa2 Ppara Ppard Ppcdc Ppcs Ppfia1 Ppfia3 Ppfibp1 Ppfibp2 Pphln1 Ppib Ppic
Ppid Ppie Ppif Ppig Ppih Ppil1 Ppil3 Ppil4 Ppip5k1 Ppl Ppm1a Ppm1b Ppm1d Ppm1h Ppm1k Ppm1l Ppme1 Ppox Ppp1ca Ppp1cb Ppp1cc Ppp1r11 Ppp1r12a Ppp1r12b Ppp1r12c
Ppp1r13l Ppp1r14a Ppp1r1a Ppp1r26 Ppp1r37 Ppp1r3c Ppp1r42 Ppp1r7 Ppp1r8 Ppp1r9a Ppp2cb Ppp2r5a Ppp2r5d Ppp2r5e Ppp3ca Ppp3cb Ppp3cc Ppp3r1 Ppp4r2 Ppp5c Ppp6c Ppp6r1 Ppp6r3 Pprc1 Ppwd1
Pqbp1 Pradc1 Pram1 Pramel12 Prc1 Prcp Prdm1 Prdm11 Prdm2 Prdm4 Prdm5 Prdx3 Prelid2 Prelid3a Prickle1 Prickle3 Prickle4 Prim1 Prim2 Prima1 Primpol Prkaa1 Prkab1 Prkab2 Prkaca
Prkacb Prkag1 Prkag3 Prkar1b Prkar2b Prkca Prkcd Prkce Prkcsh Prkcz Prkd1 Prkd3 Prkdc Prkra Prkrip1 Prmt2 Prmt3 Prmt6 Prnd Prodh Prom2 Prorsd1 Pros1 Proser1 Proser2
Prpf19 Prpf31 Prpf38a Prpf38b Prpf39 Prpf40a Prpf40b Prpf6 Prpf8 Prpsap2 Prr11 Prr14 Prr14l Prr16 Prr23a1 Prr23a3 Prr36 Prr5 Prr5l Prrc1 Prrc2a Prrc2c Prrg2 Prrt3 Prss23
Prss32 Prss35 Prss36 Prss38 Prss48 Prss50 Prxl2c Psap Psd Psd3 Psen1 Psen2 Psg16 Psip1 Pskh1 Psma1 Psma4 Psma5 Psma8 Psmb2 Psmb3 Psmb5 Psmc1 Psmc2 Psmc3
Psmc3ip Psmc4 Psmc5 Psmd1 Psmd10 Psmd11 Psmd12 Psmd13 Psmd14 Psmd3 Psmd5 Psmd6 Psmd7 Psmd8 Psmd9 Psme3 Psme3ip1 Psmf1 Psmg1 Psmg2 Psmg3 Psmg4 Psph Pstk Pstpip1
Ptbp1 Ptbp3 Ptcd1 Ptcd2 Ptch2 Ptdss2 Pten Ptger3 Ptges2 Ptges3 Ptgr2 Pthlh Ptk2b Ptma Ptov1 Ptp4a1 Ptp4a2 Ptp4a3 Ptpa Ptpdc1 Ptpn1 Ptpn11 Ptpn18 Ptpn21 Ptpn3
Ptpn4 Ptpra Ptprb Ptprd Ptpre Ptprg Ptprj Ptprm Ptprn2 Ptprs Ptpru Ptrh2 Ptrhd1 Pts Pum1 Pum2 Pum3 Pura Purb Pus1 Pus10 Pus7 Pus7l Pusl1 Pvalb
Pvr Pwp1 Pwwp2a Pwwp3a Pxdn Pxk Pxmp2 Pxmp4 Pxn Pycr3 Pygb Pygl Pygo1 Pygo2 Pyroxd1 Pyroxd2 Pyurf Pyy Qars1 Qki Qng1 Qrich1 Qser1 Qsox1 Qtgal
Qtrt1 R3hcc1 Rab10 Rab11fip2 Rab11fip4 Rab11fip5 Rab12 Rab13 Rab15 Rab18 Rab1b Rab21 Rab22a Rab27a Rab28 Rab29 Rab2b Rab35 Rab37 Rab3a Rab3b Rab3c Rab3d Rab3gap1 Rab42
Rab4b Rab5a Rab5if Rab6a Rab8a Rabac1 Rabep2 Rabepk Rabgap1 Rabgap1l Rabgef1 Rabggta Rabggtb Rabl2 Rabl3 Rabl6 Rac1 Rac3 Rad21 Rad23a Rad23b Rad50 Rad51ap1 Rad51ap2 Rad51c
Rad51d Rad52 Rad54b Rad54l Rad54l2 Rad9b Rae1 Raet1e Raf1 Rai1 Rala Ralgapa2 Ralgds Ralgps1 Raly Ramac Ramacl Ramp2 Ran Ranbp1 Ranbp2 Ranbp6 Ranbp9 Rangap1 Rangrf
Rap1b Rap1gap Rap1gds1 Rap2a Rap2c Rapgef1 Rapgef2 Rapgef3 Rapgef4 Rapgef6 Rarb Rarg Rars1 Rars2 Rasa1 Rasa2 Rasal1 Rasal2 Rasal3 Rasd1 Rasd2 Rasef Rasgef1c Rasgrf1 Rasgrp1
Rasip1 Rasl11b Rasl2-9 Raver1 Raver2 Rb1 Rb1cc1 Rbak Rbbp7 Rbck1 Rbfox3 Rbis Rbks Rbl1 Rbl2 Rbm12 Rbm12b1 Rbm12b2 Rbm14 Rbm18 Rbm19 Rbm22 Rbm25 Rbm27 Rbm33
Rbm34 Rbm38 Rbm4 Rbm42 Rbm48 Rbm4b Rbm5 Rbm7 Rbm8a Rbms1 Rbmxl1 Rbp4 Rbpj Rbpjl Rbpms Rbsn Rc3h2 Rcan1 Rcan2 Rcan3 Rcbtb1 Rcbtb2 Rcc1 Rcc2 Rccd1
Rchy1 Rcl1 Rcor1 Rcor2 Rcor3 Rdh13 Rdh5 Rdm1 Rec8 Recql4 Recql5 Reep4 Relch Rell1 Rell2 Reln Relt Renbp Repin1 Reps1 Rer1 Rere Rerg Resf1 Retn
Retreg2 Retreg3 Retsat Rev3l Rex1bd Rexo1 Rexo2 Rfc1 Rfc2 Rfc3 Rfc4 Rfc5 Rffl Rfk Rflnb Rfng Rfx1 Rfx3 Rfx5 Rfx8 Rfxank Rfxap Rgl1 Rgl2 Rgma
Rgmb Rgp1 Rgs12 Rgs14 Rgs20 Rgs7 Rgs9 Rgs9bp Rhbdd2 Rhbdd3 Rhbdf2 Rhcg Rhd Rheb Rhno1 Rhoa Rhof Rhog Rhoq Rhot1 Rhot2 Rhou Rhpn1 Rhpn2 Ribc2
Ric3 Rictor Rida Rigi Rimkla Rims1 Rims4 Rin3 Rint1 Riok2 Riok3 Riox2 Ripk1 Ripor1 Ripply2 Rit1 Rita1 Rlf Rmc1 Rmdn1 Rmdn3 Rmi1 Rmi2 Rmnd1 Rmnd5b
Rnaseh2a Rnaseh2c Rnasel Rnd3 Rnf10 Rnf103 Rnf114 Rnf121 Rnf128 Rnf13 Rnf135 Rnf14 Rnf141 Rnf144a Rnf145 Rnf146 Rnf150 Rnf157 Rnf166 Rnf169 Rnf170 Rnf185 Rnf19b Rnf2 Rnf20
Rnf208 Rnf212 Rnf213 Rnf214 Rnf215 Rnf216 Rnf217 Rnf220 Rnf227 Rnf24 Rnf25 Rnf32 Rnf43 Rnf44 Rnf6 Rnf7 Rnf7l Rnft1 Rnft2 Rnls Rnmt Rnpc3 Rnpepl1 Rnps1 Ro60
Robo3 Rock1 Rom1 Romo1 Ror1 Ror2 Rpa1 Rpain Rpap1 Rpap2 Rpap3 Rpf2 Rpgrip1l Rph3a Rpl10 Rpl11 Rpl12 Rpl13 Rpl13a Rpl14 Rpl15 Rpl18 Rpl18a Rpl19 Rpl21
Rpl22l1 Rpl26 Rpl27 Rpl27a Rpl3 Rpl30 Rpl31 Rpl32 Rpl34 Rpl35 Rpl35a Rpl36 Rpl36a Rpl37a Rpl38 Rpl39l Rpl5 Rpl7a Rpl7l1 Rpl9 Rplp0 Rplp2 Rpn2 Rpp14 Rpp25l
Rpp40 Rprd1a Rprd1b Rprd2 Rprm Rps10 Rps12 Rps13 Rps14 Rps15 Rps15a Rps16 Rps17 Rps18 Rps19bp1 Rps2 Rps20 Rps21 Rps23 Rps25 Rps27 Rps27a Rps27l Rps29 Rps3
Rps3a1 Rps4x Rps6 Rps6ka2 Rps6ka6 Rps6kb1 Rps6kb2 Rps7 Rps9 Rptor Rpusd2 Rpusd4 Rragc Rras Rrm2 Rrn3 Rrp12 Rrp15 Rrp1b Rrp36 Rrp7a Rrp9 Rrs1 Rsad1 Rsbn1l
Rsf1 Rsl1d1 Rsph3b Rspo4 Rspry1 Rsrc1 Rsrc2 Rtca Rtcb Rtf2 Rtl5 Rtn1 Rtn4 Rtn4r Rtraf Rttn Rubcnl Rufy2 Rufy4 Rundc3a Rundc3b Runx1t1 Runx2 Rusc1 Rusc2
Rusf1 Ruvbl2 Rwdd1 Rwdd2a Rwdd4a Rxylt1 Rybp Ryk S100a10 S1pr3 Saal1 Sack1h Sacm1l Safb Safb2 Samd4 Samd8 Samhd1 Sanbr Sap25 Sap30bp Sap30l Sapcd2 Sar1b Saraf
Sardh Sars1 Sart1 Sart3 Sass6 Sat1 Satb1 Saxo2 Saxo6 Sbk2 Sbno2 Scaf1 Scaf11 Scai Scamp2 Scamp3 Scamp5 Scap Scara5 Scarb1 Scfd2 Scg2 Scg3 Scg5 Scgn
Sclt1 Scn1a Scn2a Scn3b Scn5a Scn8a Scnn1g Sco1 Sco2 Scp2 Scpep1 Scrib Scrn3 Scrt1 Scube2 Scyl1 Scyl2 Scyl3 Sdad1 Sdc2 Sdcbp Sdccag8 Sde2 Sdf4 Sdha
Sdhaf2 Sdhaf3 Sdhaf4 Sdhc Sdhd Sdk1 Sdr39u1 Sec13 Sec14l2 Sec14l5 Sec16a Sec22b Sec22c Sec23a Sec24a Sec24c Sec24d Sec31b Sec61a1 Sec61a2 Sec61b Seh1l Sel1l Selenof Selenoh
Selenok Selenom Selenot Selenow Sema3b Sema3c Sema3e Sema4b Sema4d Sema6a Sema6b Sema7a Senp1 Senp3 Senp6 Senp8 Sephs1 Sepsecs Septin11 Septin4 Septin7 Septin8 Septin9 Serac1 Serhl
Serinc2 Serinc3 Serp1 Serpini1 Sertad1 Sertad2 Sertad3 Sertm1 Sesn1 Setd1a Setd2 Setd3 Setd5 Setd6 Setdb2 Setmar Setx Sez6 Sez6l2 Sf1 Sf3a1 Sf3a2 Sf3a3 Sf3b1 Sf3b2
Sf3b4 Sfi1 Sfmbt1 Sfn Sfpq Sfswap Sft2d1 Sft2d2 Sfxn1 Sfxn2 Sfxn3 Sgcd Sgf29 Sgip1 Sgk1 Sgms1 Sgms2 Sgo1 Sgo2b Sgpl1 Sgpp1 Sgsm1 Sgsm3 Sgta Sgtb
Sh2b3 Sh2d3c Sh3bgr Sh3bp2 Sh3bp5 Sh3bp5l Sh3gl1 Sh3gl3 Sh3glb1 Sh3glb2 Sh3kbp1 Sh3rf1 Sh3rf3 Sh3tc1 Shank1 Shank3 Shb Shcbp1 Shcbp1l Shfl Shisa3 Shisa4 Shisa5 Shisa7 Shld2
Shmt1 Shmt2 Shoc2 Shroom3 Siah1b Siah2 Sigmar1 Sik2 Sil1 Sin3b Sir2l1 Siral2 Sirpa Sirt1 Sirt2 Sirt3 Six1 Six6 Ska2 Skap1 Skap2 Skic2 Skic8 Skida1 Skp1
Slain1 Slain2 Slc10a3 Slc10a7 Slc11a2 Slc12a6 Slc12a9 Slc15a4 Slc16a1 Slc16a14 Slc16a5 Slc16a6 Slc16a9 Slc17a5 Slc17a6 Slc19a1 Slc1a1 Slc1a3 Slc1a5 Slc20a2 Slc22a15 Slc22a23 Slc22a5 Slc24a3 Slc25a1
Slc25a12 Slc25a16 Slc25a17 Slc25a19 Slc25a22 Slc25a23 Slc25a25 Slc25a27 Slc25a29 Slc25a3 Slc25a32 Slc25a35 Slc25a4 Slc25a40 Slc25a42 Slc25a44 Slc25a48 Slc25a5 Slc26a6 Slc27a2 Slc27a3 Slc27a4 Slc29a1 Slc29a2 Slc29a3
Slc2a1 Slc2a13 Slc2a3 Slc2a4 Slc30a1 Slc30a10 Slc30a3 Slc30a5 Slc30a6 Slc30a9 Slc31a1 Slc31a2 Slc33a1 Slc35a1 Slc35a3 Slc35a5 Slc35b3 Slc35c1 Slc35d1 Slc35d2 Slc35e2 Slc35e3 Slc35e4 Slc35f1 Slc35f2
Slc35f5 Slc35g1 Slc35g2 Slc35g3 Slc36a1 Slc37a4 Slc38a1 Slc38a10 Slc38a12 Slc38a6 Slc38a7 Slc38a9 Slc39a13 Slc39a14 Slc39a3 Slc3a2 Slc40a1 Slc41a1 Slc41a2 Slc43a2 Slc43a3 Slc44a3 Slc44a5 Slc45a3 Slc45a4
Slc47a2 Slc48a1 Slc49a3 Slc49a4 Slc4a1ap Slc4a2 Slc4a3 Slc52a2 Slc52a3 Slc5a11 Slc5a3 Slc60a1 Slc66a1 Slc68a1 Slc6a16 Slc6a19 Slc6a2 Slc6a21 Slc72a1 Slc75a1 Slc7a1 Slc7a2 Slc7a6 Slc7a7 Slc8a2
Slc9a1 Slc9a2 Slc9a5 Slc9b1 Slc9b2 Slco4a1 Slco4c1 Slco5a1 Slf1 Slirp Slit2 Slitrk5 Slmap Slpi Slu7 Slx1b Slx4ip Smad1 Smad2 Smad4 Smad5 Smad6 Smad7 Smap2 Smarcal1
Smarcb1 Smarcc1 Smarcc2 Smarcd1 Smarcd3 Smarce1 Smc1b Smc2 Smc3 Smc5 Smchd1 Smco2 Smdt1 Smg1 Smg6 Smg8 Smg9 Smim1 Smim10l1 Smim12 Smim14 Smim19 Smim26 Smim29 Smim30
Smim33 Smim5 Smim7 Smim8 Smndc1 Smo Smoc1 Smoc2 Smox Smpd3 Smpdl3b Sms Smtn Smtnl2 Smu1 Smurf2 Smyd2 Smyd3 Smyd4 Smyd5 Snai1 Snai2 Snai3 Snap29 Snap47
Snap91 Snapc2 Snapc3 Snapc4 Snapin Sncb Snd1 Snhg11 Snhg16 Snip1 Snph Snrk Snrnp200 Snrnp25 Snrnp35 Snrnp40 Snrnp48 Snrnp70 Snrpa Snrpa1 Snrpb Snrpb2 Snrpc Snrpd1 Snrpd3
Snrpe Snta1 Sntb2 Sntg1 Snx1 Snx11 Snx12 Snx13 Snx14 Snx15 Snx16 Snx17 Snx18 Snx19 Snx21 Snx24 Snx25 Snx27 Snx29 Snx33 Snx5 Snx7 Snx8 Socs4 Socs7
Sod1 Sod2 Son Sorbs2 Sorcs1 Sord Sorl1 Sowahc Sox11 Sox12 Sox30 Sox5 Sp1 Sp140l2 Sp4 Spaca7b Spaca9 Spag1 Spag16 Spag4 Spag5 Spag7 Spag9 Spart Spata1
Spata17 Spata2 Spata20 Spata22 Spata3 Spata33 Spata4 Spata7 Spats2 Spc24 Spcs1 Spcs2 Spdl1 Spdye4b Specc1 Specc1l Spef2 Speg Spg11 Spg7 Sphk1 Sphk2 Spice1 Spidr Spin4
Spink10 Spire2 Spmip7 Spn Spns1 Spock1 Spop Spout1 Spp1 Sppl3 Spred1 Spred2 Spring1 Spry1 Spryd4 Spsb3 Sptb Sptbn1 Sptbn4 Sptlc1 Sptssa Sqle Sqor Sqstm1 Sra1
Src Srcin1 Srd5a1 Srd5a3 Srebf1 Srf Srfbp1 Srgap1 Sri Srp14 Srp19 Srp72 Srp9 Srpk1 Srpra Srprb Srr Srrd Srrm1 Srrm3 Srrt Srsf1 Srsf11 Srsf2 Srsf3
Srsf4 Srsf5 Srsf6 Srsf9 Ss18 Ss18l1 Ss18l2 Ssb Ssbp1 Ssbp2 Ssbp4 Ssc4d Ssh1 Ssh2 Ssh3 Ssmem1 Ssna1 Sspn Ssr2 Ssrp1 Sstr1 St13 St3gal4 St3gal5 St3gal6
St6gal1 St6galnac3 St6galnac6 St7 St7l St8sia1 St8sia3 St8sia4 St8sia5 St8sia6 Stag2 Stag3 Stam Stam2 Stard3nl Stard4 Stard6 Stard7 Stard9 Stat5b Stau1 Stau2 Steap1 Steap4 Stim1
Stk11 Stk25 Stk3 Stk31 Stk32a Stk32b Stk32c Stk36 Stk38l Stk39 Stk4 Stk40 Stkld1 Stmn1 Stn1 Stoml2 Ston1 Stox1 Stox2 Stpg1 Stpg4 Strada Stradb Strbp Strip2
Stum Stx16 Stx18 Stx2 Stx5a Stx6 Stx8 Stxbp2 Stxbp3 Stxbp4 Stxbp5l Stxbp6 Styk1 Styx Styxl1 Sub1 Sucla2 Suco Suds3 Sufu Sugct Sugt1 Sulf1 Sult2b1 Sult6b1
Sumf1 Sumo2 Sun1 Sun2 Supt3 Supt4a Supt5 Supt7l Surf4 Surf6 Susd4 Suv39h2 Suz12 Svbp Svil Svip Swap70 Swi5 Swt1 Syce1 Syde2 Syn1 Syn3 Syndig1 Syndig1l
Syne2 Syne3 Syngr1 Synj1 Synj2 Synm Synpo Synpo2 Syp Sypl1 Sypl2 Sys1 Syt12 Syt14 Syt3 Syt5 Syt7 Syt9 Syvn1 Szrd1 Szt2 Tab1 Tacc1 Tacc3 Tada1
Tada3 Taf10 Taf12 Taf13 Taf15 Taf1b Taf1d Taf3 Taf4 Taf4b Taf5l Taf6l Taf7 Tafa4 Tafa5 Tal1 Tamalin Tamm41 Tanc1 Tango2 Taok1 Taok3 Tap1 Tap2 Tars1
Tas1r1 Tatdn1 Tatdn2 Tatdn3 Tax1bp1 Tbata Tbc1d1 Tbc1d10b Tbc1d10c Tbc1d12 Tbc1d13 Tbc1d14 Tbc1d16 Tbc1d17 Tbc1d19 Tbc1d2 Tbc1d20 Tbc1d22b Tbc1d23 Tbc1d24 Tbc1d25 Tbc1d4 Tbc1d7 Tbc1d9b Tbca
Tbcb Tbccd1 Tbcd Tbce Tbcel Tbck Tbl1x Tbl1xr1 Tbl3 Tbp Tbrg4 Tbx15 Tbx20 Tbx3 Tbxa2r Tcam1 Tcea1 Tcea2 Tceanc Tcerg1 Tcerg1l Tcf12 Tcf24 Tcf25 Tcf3
Tcf4 Tcfl5 Tchp Tcof1 Tcp11 Tcp11l1 Tcta Tctn1 Tctn3 Tdp1 Tdrd1 Tdrd12 Tdrd3 Tdrd5 Tdrd7 Tdrd9 Tdrkh Tead2 Tec Tecpr2 Tecr Tedc2 Tef Tefm Telo2
Tenm3 Tenm4 Tent2 Tent4a Tent4b Tent5b Tep1 Tepsin Terb1 Terf1 Terf2 Terf2ip Tes Tesk1 Tesk2 Tesmin Tet2 Tet3 Tex10 Tex12 Tex14 Tex19.1 Tex261 Tex30 Tfam
Tfap2c Tfb1m Tfb2m Tfcp2l1 Tfdp1 Tfdp2 Tfeb Tfip11 Tfpi2 Tfpt Tfrc Tgds Tgfb2 Tgfbrap1 Tgif2 Tgm2 Tgs1 Thada Thap1 Thap2 Thap4 Them4 Them6 Thg1l Thnsl1
Thnsl2 Thoc1 Thoc3 Thoc6 Thoc7 Thra Thrap3 Thsd4 Thumpd1 Thumpd2 Thy1 Thyn1 Tia1 Tial1 Ticam2 Tigar Tigd3 Tigd5 Timm10b Timm17a Timm17b Timm22 Timm23 Timm44 Timm50
Timm8b Timm9 Timmdc1 Timp2 Timp3 Tiparp Tiprl Tirap Tjp1 Tjp2 Tk1 Tlcd3a Tlcd5 Tle4 Tlk1 Tlk2 Tll2 Tm2d1 Tm2d3 Tm4sf5 Tm6sf2 Tm9sf2 Tm9sf3 Tm9sf4 Tma16
Tma7 Tmbim4 Tmbim6 Tmc5 Tmc7 Tmcc2 Tmcc3 Tmco1 Tmco4 Tmco6 Tmed1 Tmed10 Tmed2 Tmed4 Tmed6 Tmed7 Tmeff1 Tmeff2 Tmem101 Tmem106a Tmem106b Tmem106c Tmem108 Tmem109 Tmem11
Tmem116 Tmem117 Tmem120a Tmem121 Tmem121b Tmem123 Tmem126a Tmem128 Tmem129 Tmem131 Tmem132a Tmem138 Tmem147 Tmem14a Tmem150c Tmem158 Tmem161a Tmem161b Tmem163 Tmem165 Tmem167b Tmem168 Tmem169 Tmem170b Tmem175
Tmem177 Tmem179 Tmem179b Tmem183a Tmem184c Tmem185a Tmem19 Tmem191 Tmem198 Tmem200a Tmem201 Tmem203 Tmem208 Tmem209 Tmem214 Tmem216 Tmem217 Tmem219 Tmem220 Tmem222 Tmem229b Tmem230 Tmem234 Tmem242 Tmem248
Tmem25 Tmem255b Tmem259 Tmem260 Tmem263 Tmem266 Tmem268 Tmem270 Tmem278 Tmem33 Tmem38b Tmem39a Tmem44 Tmem45a Tmem47 Tmem51 Tmem60 Tmem62 Tmem63a Tmem63c Tmem64 Tmem65 Tmem68 Tmem69 Tmem70
Tmem79 Tmem80 Tmem86a Tmem87a Tmem87b Tmem9 Tmem94 Tmem97 Tmf1 Tmod2 Tmpo Tmppe Tmprss12 Tmtc3 Tmx1 Tmx2 Tnfaip1 Tnfaip2 Tnfaip3 Tnfaip8l2 Tnfaip8l3 Tnfrsf11a Tnfrsf12a Tnfrsf1b Tnfrsf21
Tnfrsf22 Tnfrsf9 Tnik Tnip1 Tnip2 Tnk1 Tnk2 Tnks2 Tnnt1 Tnpo2 Tnpo3 Tnrc18 Tnrc6a Tns1 Tns3 Tob1 Tob2 Toe1 Tom1l1 Tom1l2 Tomm40l Tomm7 Top1 Top1mt Top3b
Top6bl Topbp1 Tor1a Tor1aip1 Tor1aip2 Tor1b Tor3a Tox Tox3 Tox4 Tpcn1 Tpcn2 Tpd52 Tpgs2 Tph2 Tpk1 Tpm1 Tpm4 Tpp2 Tppp Tpx2 Traf2 Traf4 Traf5 Traf6
Trak2 Tram1 Trap1 Trappc11 Trappc14 Trappc2 Trappc2b Trappc2l Trappc3 Trappc3l Trappc4 Trappc5 Trappc6b Trappc8 Trappc9 Trdmt1 Treml2 Trex1 Triap1 Trib1 Trib2 Trim17 Trim2 Trim23 Trim26
Trim27 Trim28 Trim3 Trim34a Trim35 Trim36 Trim39 Trim41 Trim46 Trim52 Trim59 Trim6 Trim68 Trim69 Trim7 Trio Triobp Trip10 Trip12 Trip13 Trip4 Triqk Trir Trit1 Trmt1
Trmt10a Trmt10b Trmt10c Trmt13 Trmt1l Trmt2a Trmt44 Trmt5 Trmt61a Trmu Trnau1ap Trnt1 Trp53 Trp53i11 Trp53inp1 Trp53inp2 Trp53rkb Trpc4ap Trpc7 Trpm3 Trpm6 Trpm7 Trps1 Trpv4 Trrap
Trub1 Tsacc Tsc1 Tsc22d1 Tsen15 Tsen54 Tsfm Tsga10 Tshr Tshz3 Tsku Tsn Tsnax Tsnaxip1 Tspan12 Tspan13 Tspan14 Tspan15 Tspan17 Tspan2 Tspan31 Tspan5 Tspan9 Tspyl1 Tsr3
Tssk6 Tst Tstd1 Tstd2 Tstd3 Ttc1 Ttc14 Ttc17 Ttc19 Ttc21a Ttc21b Ttc24 Ttc27 Ttc28 Ttc29 Ttc3 Ttc38 Ttc39a Ttc4 Ttc5 Ttc8 Ttc9b Ttf1 Tti1 Ttk
Ttll1 Ttll11 Ttll12 Ttll13 Ttll3 Ttll4 Ttll5 Ttll6 Ttll7 Ttn Ttpa Ttpal Ttyh1 Ttyh3 Tuba1a Tuba1c Tuba3a Tubb2a Tubb3 Tubb5 Tubd1 Tube1 Tubgcp4 Tubgcp5 Tubgcp6
Tulp4 Tunar Tusc3 Tut1 Tvp23a Tvp23b Twf2 Twnk Twsg1 Txlna Txn1 Txn2 Txndc12 Txndc15 Txndc17 Txndc5 Txnip Txnl4a Txnl4b Txnrd1 Tyms Tysnd1 Tyw5 U2surp Uaca
Uap1 Uap1l1 Uba1 Uba2 Uba3 Uba5 Uba6 Ubald1 Ubald2 Ubap1 Ubap2l Ubb Ubc Ube2a Ube2b Ube2c Ube2d2a Ube2d3 Ube2e1 Ube2e2 Ube2e3 Ube2f Ube2g2 Ube2i Ube2j1
Ube2j2 Ube2k Ube2l3 Ube2q1 Ube2q2 Ube2v2 Ube2z Ube3a Ube4a Ubfd1 Ubl4a Ubl5 Ubl7 Ubn2 Ubox5 Ubqln1 Ubqln4 Ubr1 Ubr4 Ubr5 Ubtd1 Ubtd2 Ubxn1 Ubxn10 Ubxn11
Ubxn2b Ubxn6 Ubxn7 Ubxn8 Uchl1 Uchl5 Uck1 Uck2 Uckl1 Ucn Uevld Ufd1 Ufl1 Ufm1 Ufsp2 Uggt1 Ugt8a Uhmk1 Uhrf2 Uimc1 Ulk2 Ulk3 Unc119 Unc13a Unc13b
Unc45a Unc50 Unc5a Unc5d Unc79 Unc80 Ung Unk Unkl Upf3a Upp1 Upp2 Uqcc2 Uqcr10 Uqcrb Uqcrc1 Uqcrfs1 Uqcrh Urb2 Urgcp Urm1 Usb1 Use1 Usf3 Uso1
Usp11 Usp12 Usp13 Usp14 Usp16 Usp19 Usp2 Usp20 Usp21 Usp25 Usp30 Usp31 Usp33 Usp36 Usp37 Usp42 Usp45 Usp46 Usp47 Usp49 Usp53 Usp6nl Usp8 Usp9x Utp15
Utp20 Utp23 Utp25 Utp3 Utp4 Utp6 Uxs1 Vamp1 Vamp2 Vamp4 Vamp5 Vangl1 Vapa Vars1 Vash2 Vasp Vat1l Vav2 Vav3 Vcl Vcpip1 Vcpkmt Vdac2 Vdac3 Vegfa
Vezt Vgf Vgll3 Vgll4 Vhl Vil1 Vim Vipas39 Vipr2 Virma Vkorc1 Vkorc1l1 Vma12 Vmac Vmn1r4 Vmp1 Vpreb1a Vps11 Vps13a Vps13b Vps13c Vps13d Vps18 Vps25 Vps26a
Vps26b Vps26c Vps28 Vps29 Vps33a Vps33b Vps36 Vps37a Vps37b Vps37d Vps41 Vps50 Vps51 Vps52 Vps53 Vps54 Vps72 Vps8 Vrk1 Vrk3 Vsig10 Vsir Vstm2a Vstm4 Vta1
Vwc2l Vwf Wars1 Washc1 Washc2 Washc4 Washc5 Wasl Wbp11 Wbp1l Wbp2 Wbp4 Wdcp Wdfy1 Wdfy2 Wdfy3 Wdhd1 Wdr12 Wdr13 Wdr17 Wdr25 Wdr31 Wdr33 Wdr35 Wdr36
Wdr38 Wdr4 Wdr41 Wdr43 Wdr45b Wdr47 Wdr5 Wdr53 Wdr59 Wdr62 Wdr70 Wdr74 Wdr75 Wdr76 Wdr77 Wdr81 Wdr82 Wdr83 Wdr91 Wdr93 Wdsub1 Wdtc1 Wee1 Wfdc10 Wfs1
Whamm Whrn Wif1 Wipf2 Wiz Wnk1 Wnk2 Wnt11 Wnt16 Wnt4 Wnt7a Wnt8a Wrap53 Wrnip1 Wscd2 Wtap Wwc2 Wwox Wwp1 Xab2 Xaf1 Xiap Xkr5 Xkr6 Xkr7
Xndc1 Xntrpc Xpnpep1 Xpnpep3 Xpo4 Xpo5 Xpo7 Xrcc1 Xrcc2 Xrcc5 Xrcc6 Xrra1 Xtbd1 Xxylt1 Xylb Yap1 Yars1 Yars2 Ybx2 Ybx3 Ydjc Yeats2 Yeats4 Yif1a Yif1b
Yipf2 Yipf3 Yipf4 Yipf6 Yjefn3 Yju2 Yju2b Ylpm1 Yme1l1 Yod1 Ypel1 Ypel2 Ypel3 Yrdc Ythdc1 Ythdf2 Ythdf3 Ywhae Ywhag Ywhah Ywhaq Ywhaz Zap70 Zbbx Zbed4
Zbp1 Zbtb1 Zbtb11 Zbtb12 Zbtb14 Zbtb17 Zbtb25 Zbtb26 Zbtb33 Zbtb34 Zbtb35 Zbtb37 Zbtb38 Zbtb4 Zbtb40 Zbtb48 Zbtb5 Zbtb6 Zbtb7a Zbtb7b Zbtb9 Zc2hc1a Zc2hc1c Zc3h12a Zc3h13
Zc3h14 Zc3h15 Zc3h18 Zc3h3 Zc3h4 Zc3h6 Zc3h7a Zc3hav1l Zcchc10 Zcchc14 Zcchc17 Zcchc4 Zcchc7 Zcchc8 Zcrb1 Zdbf2 Zdhhc1 Zdhhc13 Zdhhc16 Zdhhc18 Zdhhc2 Zdhhc21 Zdhhc23 Zdhhc24 Zdhhc3
Zdhhc4 Zdhhc5 Zdhhc6 Zdhhc7 Zdhhc9 Zer1 Zfand2a Zfand2b Zfand3 Zfand5 Zfc3h1 Zfhx4 Zfp1005 Zfp1006 Zfp101 Zfp106 Zfp11 Zfp110 Zfp111 Zfp113 Zfp114 Zfp12 Zfp141 Zfp142 Zfp143
Zfp146 Zfp148 Zfp169 Zfp180 Zfp184 Zfp189 Zfp217 Zfp219 Zfp235 Zfp236 Zfp24 Zfp248 Zfp26 Zfp273 Zfp277 Zfp280d Zfp281 Zfp282 Zfp287 Zfp292 Zfp296 Zfp316 Zfp326 Zfp345 Zfp346
Zfp354c Zfp358 Zfp36 Zfp365 Zfp367 Zfp369 Zfp36l1 Zfp36l2 Zfp382 Zfp383 Zfp384 Zfp397 Zfp398 Zfp40 Zfp407 Zfp41 Zfp414 Zfp418 Zfp420 Zfp422 Zfp426 Zfp438 Zfp451 Zfp457 Zfp459
Zfp473 Zfp493 Zfp503 Zfp507 Zfp51 Zfp512 Zfp512b Zfp513 Zfp516 Zfp518a Zfp521 Zfp523 Zfp524 Zfp54 Zfp551 Zfp558 Zfp560 Zfp563 Zfp568 Zfp58 Zfp583 Zfp593 Zfp595 Zfp597 Zfp598
Zfp605 Zfp609 Zfp61 Zfp612 Zfp617 Zfp62 Zfp623 Zfp628 Zfp639 Zfp64 Zfp641 Zfp646 Zfp652 Zfp653 Zfp655 Zfp661 Zfp663 Zfp664 Zfp668 Zfp672 Zfp68 Zfp689 Zfp691 Zfp696 Zfp697
Zfp7 Zfp703 Zfp706 Zfp707 Zfp715 Zfp719 Zfp729a Zfp738 Zfp74 Zfp747 Zfp760 Zfp764 Zfp764l1 Zfp768 Zfp770 Zfp777 Zfp784 Zfp786 Zfp787 Zfp788 Zfp790 Zfp791 Zfp799 Zfp800 Zfp81
Zfp810 Zfp82 Zfp820 Zfp84 Zfp846 Zfp866 Zfp87 Zfp872 Zfp882 Zfp90 Zfp91 Zfp933 Zfp935 Zfp936 Zfp938 Zfp94 Zfp940 Zfp942 Zfp943 Zfp946 Zfp950 Zfp956 Zfp958 Zfp977 Zfp984
Zfp985 Zfp988 Zfp989 Zfp995 Zfp998 Zfpm1 Zfx Zfyve1 Zfyve19 Zfyve26 Zfyve27 Zgrf1 Zhx1 Zhx2 Zhx3 Zic5 Zkscan1 Zkscan17 Zkscan8 Zmat2 Zmat3 Zmat4 Zmat5 Zmiz2 Zmpste24
Zmym1 Zmym2 Zmym3 Zmym4 Zmym5 Zmym6 Zmynd11 Zmynd12 Zmynd19 Zmynd8 Zng1 Znhit1 Znhit6 Znrd2 Znrf2 Zpr1 Zranb1 Zranb2 Zrsr2 Zrsr2-ps1 Zscan12 Zscan20 Zscan22 Zscan25 Zscan29
Zswim1 Zswim3 Zswim5 Zswim7 Zswim9 Zyx
